protoporphyrinogen oxidase activity, oxygen as acceptor
Xenopus tropicalis, Gene Ontology annotations

Catalysis of the reaction: 3 O2 + protoporphyrinogen IX = 3 H2O2 + protoporphyrin IX.

Identifier: GO:0004729
Synonyms: oxygen-dependent protoporphyrinogen oxidase activity
Parent terms: is a oxidoreductase activity, acting on the CH-CH group of donors, oxygen as acceptor; is a protoporphyrinogen oxidase activity
Aspect: molecular function
Evidence codes: IBA biological aspect of ancestor; IEA electronic annotation

Genes annotated directly (1):
- ppox (protoporphyrinogen oxidase): enables, IEA; IBA
